# Vaccinia virus ankyrin-like protein (gene: B18R)

Organism: Homo sapiens
Source: Enrichr library Virus-Host PPI P-HIPSTer 2020
Set type: human proteins that interact, or are predicted to interact, with a virus or viral protein
Resource: http://phipster.org/

Genes (389):
A8MQB9, A8MYG8, ABTB1, ABTB2, ABTB3, ACAP1, ACAP2, ACAP3, ACBD6, AGAP1, AGAP11, AGAP2, AGAP3, AGAP4, AGAP5, AGAP7P, AKT1, AKT3, ANK1, ANK2, ANK3, ANKAR, ANKDD1A, ANKDD1B, ANKEF1,
ANKFN1, ANKFY1, ANKHD1, ANKIB1, ANKK1, ANKLE1, ANKLE2, ANKMY1, ANKMY2, ANKRA2, ANKRD1, ANKRD10, ANKRD11, ANKRD12, ANKRD13A, ANKRD13B, ANKRD13C, ANKRD16, ANKRD17, ANKRD18A, ANKRD18B, ANKRD19P, ANKRD2, ANKRD20A1, ANKRD20A2P,
ANKRD20A3P, ANKRD20A4P, ANKRD20A5P, ANKRD20A8P, ANKRD22, ANKRD23, ANKRD24, ANKRD26, ANKRD26P1, ANKRD27, ANKRD28, ANKRD29, ANKRD30A, ANKRD30B, ANKRD30BL, ANKRD31, ANKRD33, ANKRD33B, ANKRD34A, ANKRD34B, ANKRD34C, ANKRD35, ANKRD36, ANKRD36B, ANKRD36C,
ANKRD37, ANKRD39, ANKRD40, ANKRD42, ANKRD44, ANKRD45, ANKRD46, ANKRD49, ANKRD50, ANKRD52, ANKRD53, ANKRD54, ANKRD55, ANKRD6, ANKRD60, ANKRD61, ANKRD62, ANKRD63, ANKRD65, ANKRD66, ANKRD7, ANKRD9, ANKS1A, ANKS1B, ANKS3,
ANKS4B, ANKS6, ANKZF1, APP, AR, ARHGEF28, ASAP1, ASAP3, ASB1, ASB10, ASB11, ASB12, ASB13, ASB14, ASB15, ASB16, ASB18, ASB2, ASB3, ASB4, ASB5, ASB6, ASB7, ASB8, ASB9,
ASPG, ASZ1, ATM, AURKA, BANK1, BARD1, BCL3, BCOR, BCORL1, BRCA1, CAMTA1, CAMTA2, CASKIN1, CASKIN2, CASP10, CASP14, CASP2, CASP3, CASP4, CASP5, CASP7, CASP8, CASP9, CCDC144CP, CDK1,
CDK11A, CDK11B, CDK2, CDK20, CDK4, CDK6, CDKL1, CDKL3, CDKN2A, CDKN2B, CDKN2C, CDKN2D, CILK1, CLIP3, CLIP4, CLPB, CSNK1A1, CSNK2A1, CSNK2A3, CTNNB1, CTTNBP2, DAPK1, DAPK3, DGKI, DGKZ,
DZANK1, EGFR, EHMT1, EHMT2, ELK3, EP300, ERBB2, ERBB3, ERBB4, ESPN, ESPNL, ESR1, EZR, FANK1, FEM1A, FEM1B, FEM1C, FN1, GABPA, GABPB1, GABPB2, GATA2, GATA6, GIT2, GLS,
GLS2, GPANK1, GRB2, GRK1, GRK5, GRK6, GSK3B, HACE1, HECTD1, HIPK4, HSPA4, HSPA8, IBTK, IKBKB, ILK, INVS, KANK1, KANK2, KANK3, KANK4, KIDINS220, LIMS2, LRRK1, MAP3K8, MAP4K1,
MAPK1, MAPK11, MAPK13, MAPK14, MAPK3, MAPK4, MAPK6, MAPK7, MAPK8, MAST1, MELK, MIB1, MIB2, MINK1, MTPN, MYO16, MYO3B, NFAT5, NFATC1, NFATC2, NFATC3, NFKB1, NFKB2, NFKBIA, NFKBIB,
NFKBID, NFKBIE, NFKBIL1, NFKBIZ, NLK, NOTCH1, NOTCH2, NOTCH3, NOTCH4, NRARP, NUAK1, NUDT12, OSBPL1A, OSTF1, PAK1, PAK2, PAK3, PCGF6, PDPK2P, PEX10, PHKG1, PHKG2, PLA2G6, PLK1, PLK2,
PNCK, POTEA, POTEB, POTEB2, POTEC, POTED, POTEE, POTEF, POTEG, POTEH, POTEI, POTEJ, POTEM, PPP1CA, PPP1CB, PPP1CC, PPP1R12A, PPP1R12B, PPP1R12C, PPP1R13B, PPP1R13L, PPP1R16A, PPP1R16B, PPP1R27, PPP2CA,
PRICKLE1, PRICKLE2, PRKAA1, PRKACA, PRKACB, PRKACG, PRKCA, PRKCD, PRKCH, PRKCI, PRKCQ, PRKG2, PRKY, PRPF19, PSMC1, PSMD10, PSMD4, Q5SRD3, Q5T2P9, RAG1, RAI14, RBPJ, RELA, RFXANK, RIPK4,
RNASEL, RNF5, RPL24, RXRA, SHANK1, SHANK3, SLF1, SNCAIP, SOWAHB, SOWAHC, SOWAHD, SPIC, SQSTM1, SRC, STAT1, STAT3, STK24, STK25, TANC1, TANC2, TAP2, TARS1, TBCK, TEX14, TNKS,
TNKS2, TNNI3K, TONSL, TP53, TRANK1, TRIM10, TRIM28, TRIM5, TRPA1, TRPC1, TRPC4, TRPC5, TRPC6, TUBA1A, TUBA1B, TUBA1C, TUBA3C, TUBA3E, TUBA4B, TUBA8, TUBB, TUBB2A, TUBB2B, TUBB4A, TUBB4B,
TUBB6, TUBB8, UACA, UBC, UBD, USH1G, YWHAB, YWHAE, YWHAG, YWHAH, YWHAQ, YWHAZ, ZDHHC13, ZDHHC17
